Charcot-Marie-Tooth disease type 1G
Caenorhabditis elegans, Alliance of Genome Resources disease annotations

A Charcot-Marie-Tooth disease type 1 characterized by distal muscle weakness and atrophy with onset in the first or second decade of life that has material basis in heterozygous mutation in the PMP2 gene on chromosome 8q21.13.

Identifier: DOID:0111560
Synonyms: Charcot-Marie-Tooth disease, demyelinating, type 1G; Charcot-Marie-Tooth Disease Type IG; CMT1G; PMP2-related Charcot-Marie-Tooth disease type 1; PMP2-related Charcot-Marie-Tooth neuropathy type 1; PMP2-related CMT1
Parent terms: is a Charcot-Marie-Tooth disease type 1; is a autosomal dominant disease
Evidence codes: IEA electronic annotation

Associated genes (3):
- lbp-8 (Fatty acid-binding protein homolog 8): implicated via orthology, IEA based on PMP2 (Hsa)
- lbp-7 (Fatty acid-binding protein homolog 7): implicated via orthology, IEA based on PMP2 (Hsa)
- lbp-9 (Cytosolic fatty-acid binding proteins domain-containing protein;Fatty acid-binding protein homolog 9): implicated via orthology, IEA based on PMP2 (Hsa)
